positive regulation of skeletal muscle fiber development
Rattus norvegicus, Gene Ontology annotations

Any process that activates, maintains or increases the rate of skeletal muscle fiber development. Muscle fibers are formed by the maturation of myotubes. They can be classed as slow, intermediate/fast or fast.

Identifier: GO:0048743
Synonyms: positive regulation of skeletal muscle fibre development; positive regulation of skeletal myofiber development; positive regulation of skeletal myofibre development; up regulation of skeletal muscle fiber development; up-regulation of skeletal muscle fiber development; upregulation of skeletal muscle fiber development
Parent terms: is a positive regulation of cell development; is a positive regulation of skeletal muscle tissue development; is a regulation of skeletal muscle fiber development; is a positive regulation of striated muscle cell differentiation
Regulates: positively regulates skeletal muscle fiber development
Aspect: biological process
Evidence codes: IBA biological aspect of ancestor; IEA electronic annotation; ISO sequence orthology; ISS sequence or structural similarity

Genes annotated directly (8):
- Actn3 (actinin alpha 3): involved in, IEA; ISO
- Bcl2 (BCL2, apoptosis regulator): acts upstream of or within, ISO
- Lmod3 (leiomodin 3): involved in, IEA; ISO
- Myf5 (myogenic factor 5): involved in, IBA
- Myf6 (myogenic factor 6): involved in, IBA
- Myod1 (myogenic differentiation 1): involved in, IBA
- Myog (myogenin): involved in, ISS; IBA; ISO
- Shox2 (SHOX homeobox 2): involved in, ISO
